Organism: Mus musculus
Source: miRecords validated targets

Validated targets (2):
- Stat3 (signal transducer and activator of transcription 3): PMID 19073166
- Zbtb7a (zinc finger and BTB domain containing 7a): PMID 18596985

microRNA: mmu-miR-20a
